Organism: Homo sapiens
Source: miEAA, GO Annotations indirect mature

microRNAs (4):
hsa-miR-93-5p hsa-miR-200c-3p hsa-miR-21-5p hsa-miR-451a

microRNA set: metanephric cap mesenchymal cell proliferation involved in metanephros development (GO:0090094)
